# dehydro-D-arabinono-1,4-lactone biosynthesis

Organism: Saccharomyces cerevisiae
Source: YeastCyc, ConsensusPathDB

Genes (3):
- ALO1 (D-arabinono-1,4-lactone oxidase)
- ARA1 (D-arabinose 1-dehydrogenase (NAD(P)(+)) ARA1)
- ARA2 (D-arabinose 1-dehydrogenase (NAD(P)(+)) ARA2)
